neurofilament
Homo sapiens, Harmonizome dataset GeneRIF Biological Term Annotations

A type of intermediate filament found in the core of neuronal axons. Neurofilaments are heteropolymers composed of three type IV polypeptides: NF-L, NF-M, and NF-H (for low, middle, and high molecular weight). Neurofilaments are responsible for the radial growth of an axon and determine axonal diameter. (Gene Ontology, GO_0005883)

Set type: biological term
Association: gene-biological term associations from literature-supported statements describing functions of genes
Measurement: association by literature curation

Genes (11):
- CNR1 (cannabinoid receptor 1)
- GDNF (glial cell derived neurotrophic factor)
- GFAP (glial fibrillary acidic protein)
- HSPB1 (heat shock protein family B (small) member 1)
- NEFH (neurofilament heavy chain)
- NEFL (neurofilament light chain)
- NEFM (neurofilament medium chain)
- NF2 (NF2, moesin-ezrin-radixin like (MERLIN) tumor suppressor)
- PRPH (peripherin)
- SOD1 (superoxide dismutase 1)
- SYNM (synemin)
